PACS1 (Homo sapiens): relations recorded in curated interaction databases

PACS1 interacts with AP1G1 (IntAct/HPRD) [PMID 11331585, 16977309]; AP2A1 (HPRD) [PMID 11331585]; AP3D1 (HPRD) [PMID 11331585]; APBB2 (IntAct) [PMID 32814053]; ARHGAP24 (BioGRID) [PMID 36168627]; ATG4A (BioGRID) [PMID 33961781]; ATXN1 (IntAct) [PMID 32814053]; CEP43 (IntAct/BioGRID) [PMID 20360068]; CLCN7 (BIND/HPRD) [PMID 15692563]; CSNK2A1 (IntAct/BioGRID/HPRD) [PMID 14633983, 16977309]; CSNK2B (IntAct) [PMID 16977309]; CTDSPL (IntAct/BioGRID) [PMID 27880917]; DDX39A (BioGRID) [PMID 32393512]; ESR2 (BioGRID) [PMID 29509190]; FAAP100 (IntAct/BioGRID) [PMID 27173435]; FGFR1 (IntAct/BioGRID) [PMID 35384245]; FURIN (BioGRID/HPRD) [PMID 9695949]; GABARAPL2 (IntAct) [PMID 20562859]; GDI2 (BioGRID) [PMID 35831314]; GGA3 (IntAct/BioGRID) [PMID 16977309]; HNRNPL (BioGRID) [PMID 28611215]; HTT (IntAct) [PMID 32814053]; IGF2R (IntAct/HPRD) [PMID 11331585, 16977309]; IQCF1 (IntAct/BioGRID) [PMID 28514442]; JUN (HPRD) [PMID 11331585].
PACS1 interacts with KRAS (BioGRID) [PMID 30639242]; LEAP2 (BioGRID) [PMID 33961781]; LYN (BioGRID) [PMID 34079125]; MAPT (IntAct) [PMID 35063084]; N4BP2L2 (HPRD) [PMID 16977309]; NTRK1 (BioGRID) [PMID 25921289]; ONECUT1 (BIND) [PMID 14988562]; PDGFRA (BioGRID) [PMID 33961781]; PKD2 (BIND/HPRD) [PMID 15692563]; PPP1CA (IntAct/BioGRID) [PMID 27173435]; PPP1CB (IntAct/BioGRID) [PMID 27173435]; PPP1R7 (IntAct/BioGRID) [PMID 27173435]; PPP2CA (HPRD) [PMID 14633983]; PPP2CB (HPRD) [PMID 14633983]; PPT1 (BioGRID) [PMID 26217791]; PTPRG (IntAct/BioGRID) [PMID 27173435]; RAC1 (BioGRID) [PMID 31871319]; RHOF (BioGRID) [PMID 31871319]; RHOG (BioGRID) [PMID 31871319]; SGF29 (BioGRID) [PMID 33961781]; SLC22A4 (BioGRID) [PMID 33961781]; SNCA (IntAct) [PMID 32814053]; SNX24 (IntAct/BioGRID) [PMID 28514442, 33961781]; SORL1 (BioGRID) [PMID 17855360]; SPANXN2 (BioGRID) [PMID 33961781].
PACS1 interacts with TARDBP (IntAct) [PMID 32814053]; TP53 (BioGRID) [PMID 32807901]; TRIM67 (BioGRID) [PMID 36215168]; TRPV4 (BIND) [PMID 15692563]; VAMP4 (BioGRID/HPRD) [PMID 14608369]; WDR37 (IntAct/BioGRID) [PMID 26186194, 28514442, 33961781]; YWHAG (IntAct/BioGRID) [PMID 28514442, 33961781]; YWHAH (IntAct/BioGRID) [PMID 28514442, 33961781].
PACS1 is in a complex with AP1G1 (CORUM) [PMID 11331585]; FURIN (CORUM) [PMID 11331585]; PKD2 (CORUM) [PMID 15692563].